Set: PMC5425658-mmc2.xlsx-SHARED UPREGULATED GENES GBM GM-Subset Of Upregulated Genes Shared Between EGFR GM And GBM Fig 4C EGFR
Species: Homo sapiens
Database: Enrichr library Rummagene kinases
Study: PMC5425658
Set type: gene sets mined from supplementary tables of open-access papers
Resource: https://rummagene.com/

Genes (47):
- CENPE (centromere protein E)
- PIRT (phosphoinositide interacting regulator of transient receptor potential channels)
- TNFRSF11B (TNF receptor superfamily member 11b)
- HRH1 (histamine receptor H1)
- FGFRL1 (fibroblast growth factor receptor like 1)
- AHCY (adenosylhomocysteinase)
- INPPL1 (inositol polyphosphate phosphatase like 1)
- SUCLG2 (succinate-CoA ligase GDP-forming subunit beta)
- BCL2L12 (BCL2 like 12)
- ECT2 (epithelial cell transforming 2)
- PROSER3 (proline and serine rich 3)
- ZNRF3 (zinc and ring finger 3)
- LAPTM4B (lysosomal protein transmembrane 4 beta)
- MYO5C (myosin VC)
- CTPS1 (CTP synthase 1)
- EEF2KMT (eukaryotic elongation factor 2 lysine methyltransferase)
- ADGRA1 (adhesion G protein-coupled receptor A1)
- ENKUR (enkurin, TRPC channel interacting protein)
- TRIP6 (thyroid hormone receptor interactor 6)
- KNSTRN (kinetochore localized astrin (SPAG5) binding protein)
- KPNA2 (karyopherin subunit alpha 2)
- LDHA (lactate dehydrogenase A)
- SIX5 (SIX homeobox 5)
- GAS1 (growth arrest specific 1)
- DENND2B (DENN domain containing 2B)
- FAT1 (FAT atypical cadherin 1)
- B3GLCT (beta 3-glucosyltransferase)
- AURKA (aurora kinase A)
- DBF4 (DBF4-CDC7 kinase regulatory subunit)
- EGFR (epidermal growth factor receptor)
- ASPH (aspartate beta-hydroxylase)
- GSG1L (GSG1 like)
- CA3 (carbonic anhydrase 3)
- STON2 (stonin 2)
- FAM86B1 (family with sequence similarity 86 member B1 (gene/pseudogene))
- GLI1 (GLI family zinc finger 1)
- RIOX2 (ribosomal oxygenase 2)
- WSCD1 (WSC domain sialate O sulfotransferase 1)
- FBLN7 (fibulin 7)
- HSPB6 (heat shock protein family B (small) member 6)
- ANGPTL1 (angiopoietin like 1)
- PGM1 (phosphoglucomutase 1)
- HADH (hydroxyacyl-CoA dehydrogenase)
- INAVA (innate immunity activator)
- FAM86B2 (family with sequence similarity 86 member B2)
- HSDL2 (hydroxysteroid dehydrogenase like 2)
- TMX1 (thioredoxin related transmembrane protein 1)
